Organism: Gallus gallus
Source: Gene Ontology annotations
Aspect: biological process
Further genes annotated only to more specific terms: 1949
Evidence codes: IEA electronic annotation; ISS sequence or structural similarity; NAS non-traceable author statement

Genes annotated directly (3):
- LHX1 (LIM homeobox 1): involved in, NAS PMID:12490201
- MED1 (mediator complex subunit 1): involved in, ISS; IEA
- MITF (melanocyte inducing transcription factor): involved in, IEA

GO term: regulation of RNA biosynthetic process
Any process that modulates the frequency, rate or extent of RNA biosynthetic process.
Identifier: GO:2001141
Synonyms: regulation of RNA anabolism; regulation of RNA biosynthesis; regulation of RNA formation; regulation of RNA synthesis
Parent terms: is a regulation of macromolecule biosynthetic process; is a regulation of RNA metabolic process
Regulates: regulates RNA biosynthetic process
Child terms with annotated genes: regulation of DNA-templated transcription (1949); regulation of termination of DNA-templated transcription (5); regulation of single stranded viral RNA replication via double stranded DNA intermediate (3); negative regulation of RNA biosynthetic process (690); positive regulation of RNA biosynthetic process (968)
